Organism: Homo sapiens
Source: Enrichr library IDG Drug Targets 2022
Set type: protein targets of a drug or compound
Resource: https://drugcentral.org/

Genes (38):
ABCB1, HTR2C, HTR1A, DRD5, KCNJ6, ADRA2B, CACNA1H, HRH1, CHRM3, SCN2A, HTR6, OPRM1, CACNA1G, OPRK1, ADRA2A, CACNA1I, GLRA1, HTR2A, DRD1, DRD3, OPRD1, ADRA1A, CALM3, SIGMAR1, DRD2,
HRH4, HTR7, KCNA10, DRD4, USP1, CALM1, HTR1D, KCNH2, ABCC1, SLC22A2, CALM2, ADRA2C, KCNK2

Gene set: Pimozide
